# Cutaneous anergy

Organism: Homo sapiens
Source: DisGeNET, all sources
Class: Finding

Score 0.1 to 0.3 (6):
- JAK3 (Janus kinase 3)
- CIITA (class II major histocompatibility complex transactivator)
- RFX5 (regulatory factor X5)
- RFXAP (regulatory factor X associated protein)
- RFXANK (regulatory factor X associated ankyrin containing protein)
- EPG5 (ectopic P-granules 5 autophagy tethering factor)

UMLS: C1855781
